# interleukin-1 beta production (GO:0032611)

Organism: Mus musculus
Source: miEAA, GO Annotations indirect mature

microRNAs (32):
- mmu-miR-19a-3p
- mmu-miR-130a-3p
- mmu-miR-216b-5p
- mmu-miR-122-5p
- mmu-miR-5125
- mmu-miR-301a-3p
- mmu-miR-1195
- mmu-miR-7a-5p
- mmu-miR-486b-5p
- mmu-miR-1931
- mmu-miR-19b-3p
- mmu-miR-467f
- mmu-miR-5135
- mmu-miR-148a-3p
- mmu-miR-3065-5p
- mmu-miR-466f-3p
- mmu-miR-3089-5p
- mmu-miR-672-3p
- mmu-miR-331-3p
- mmu-miR-148b-3p
- mmu-miR-425-5p
- mmu-miR-1199-5p
- mmu-miR-155-5p
- mmu-miR-130b-3p
- mmu-miR-328-3p
- mmu-miR-669c-3p
- mmu-miR-301b-3p
- mmu-miR-1896
- mmu-miR-486a-5p
- mmu-miR-466q
- mmu-miR-152-3p
- mmu-miR-128-3p
